Organism: Mus musculus
Source: Mouse Genome Informatics, Mammalian Phenotype annotations of single-gene genotypes

Genes whose perturbation gives this phenotype (10):
- Kif1a (kinesin family member 1A): Kif1a<tm1Noh>/Kif1a<tm1Noh> PMID:9548721
- Cdh2 (cadherin 2): Cdh2<em1Obir>/Cdh2<em1Obir> PMID:34702855
- Ap1s2 (adaptor-related protein complex 1, sigma 2 subunit): Ap1s2<tm1Pschu>/Ap1s2<tm1Pschu> PMID:20203623
- Fgf22 (fibroblast growth factor 22): Fgf22<tm1Dgen>/Fgf22<tm1Dgen> PMID:20505669
- Fgf7 (fibroblast growth factor 7): Fgf7<tm1Efu>/Fgf7<tm1Efu> PMID:20505669
- Zdhhc5 (zinc finger, DHHC domain containing 5): Zdhhc5<em1Eko>/Zdhhc5<em1Eko> PMID:36097267
- Ctnnb1 (catenin beta 1): Ctnnb1<Bfc>/Ctnnb1<+> PMID:24614104
- Eps15l1 (EGFR pathway substrate 15-like 1): Eps15l1<tm1.1Noff>/Eps15l1<tm1.1Noff> PMID:30692166
- Fgfr2 (fibroblast growth factor receptor 2): Fgfr2<tm2.1Lni>/Fgfr2<tm2.1Lni> PMID:17418794
- Syn1 (synapsin I): Syn1<tm1Pggd>/Syn1<tm1Pggd> PMID:7568108; Syn1<tm1Noh>/Syn1<tm1Noh> PMID:10352020; Syn1<tm1Noh>/Syn1<tm1Noh> PMID:8557745; 1 more

Phenotype: abnormal synaptic vesicle clustering
any functional anomaly in the process of accumulation of synaptic vesicles at the active zone of presynaptic membranes
Identifier: MP:0004793
Parent terms: is a abnormal neuron physiology
